lone
Homo sapiens, Harmonizome dataset GeneRIF Biological Term Annotations

Set type: biological term
Association: gene-biological term associations from literature-supported statements describing functions of genes
Measurement: association by literature curation

Genes (19):
ACE, ACE2, ESR1, GATA4, GATA5, GJA1, GJA5, KCND3, KCNE1, KCNH2, KCNJ5, KCNN3, KCNQ1, LMNA, MPO, NPPA, PITX2, TBX5, TNFSF11
